Organism: Macaca mulatta
Source: Gene Ontology annotations
Aspect: cellular component
Evidence codes: IEA electronic annotation

Genes annotated directly (2):
- RSPH1: part of, IEA
- RSPH9: part of, IEA

GO term: radial spoke head 3
The portion of the radial spoke 3 that is orthogonal to the elongated stalk and which projects towards the central pair of microtubules within the ciliary axoneme.
Identifier: GO:0120338
Synonyms: radial spokehead 3
Parent terms: is a radial spoke head; part of radial spoke 3
